Organism: Homo sapiens
Source: miEAA, NPInter mature

microRNAs (1):
hsa-miR-106a-3p

microRNA set: RP11-330M2.7
